Organism: Gallus gallus
Source: miEAA, KEGG mature

microRNAs (1):
gga-miR-16-5p

microRNA set: Hedgehog signaling pathway
